Organism: Homo sapiens
Source: miEAA, NPInter mature

microRNAs (8):
hsa-miR-433-3p, hsa-miR-429, hsa-miR-208a-3p, hsa-miR-200b-5p, hsa-miR-208b-3p, hsa-miR-200c-3p, hsa-miR-499a-3p, hsa-miR-151a-3p

microRNA set: LSMD1
